# WP286 IL 3 Signaling Pathway

Organism: Homo sapiens
Source: miEAA, miRWalk Pathways mature

microRNAs (135):
- hsa-miR-633
- hsa-miR-140-3p
- hsa-miR-16-5p
- hsa-miR-136-5p
- hsa-miR-769-5p
- hsa-miR-10a-5p
- hsa-miR-378a-3p
- hsa-miR-302c-3p
- hsa-miR-181c-5p
- hsa-miR-766-3p
- hsa-miR-204-5p
- hsa-miR-328-3p
- hsa-miR-21-5p
- hsa-miR-103a-3p
- hsa-miR-192-5p
- hsa-miR-337-3p
- hsa-miR-421
- hsa-let-7e-5p
- hsa-miR-489-3p
- hsa-let-7b-5p
- hsa-miR-484
- hsa-miR-30c-5p
- hsa-miR-135a-5p
- hsa-miR-296-5p
- hsa-miR-497-5p
- hsa-miR-424-5p
- hsa-miR-20a-5p
- hsa-miR-122-5p
- hsa-miR-615-3p
- hsa-miR-375-3p
- hsa-miR-320a-3p
- hsa-miR-22-3p
- hsa-miR-133a-3p
- hsa-miR-451a
- hsa-miR-29a-3p
- hsa-miR-302a-3p
- hsa-miR-200b-3p
- hsa-miR-429
- hsa-miR-125b-5p
- hsa-miR-27b-3p
- hsa-miR-483-5p
- hsa-miR-744-5p
- hsa-miR-200c-3p
- hsa-miR-335-5p
- hsa-miR-182-5p
- hsa-miR-449a
- hsa-miR-34c-5p
- hsa-miR-153-3p
- hsa-miR-106b-5p
- hsa-miR-365a-3p
- hsa-miR-1910-5p
- hsa-miR-222-3p
- hsa-miR-25-3p
- hsa-miR-93-3p
- hsa-miR-20b-5p
- hsa-miR-7-5p
- hsa-miR-141-3p
- hsa-miR-29b-3p
- hsa-miR-26b-5p
- hsa-miR-149-3p
- hsa-miR-320b
- hsa-miR-199a-3p
- hsa-miR-183-5p
- hsa-miR-215-5p
- hsa-miR-214-3p
- hsa-miR-24-2-5p
- hsa-miR-146a-5p
- hsa-miR-99b-3p
- hsa-miR-1-3p
- hsa-miR-630
- hsa-miR-200a-3p
- hsa-let-7a-5p
- hsa-miR-98-5p
- hsa-miR-185-5p
- hsa-miR-218-5p
- hsa-miR-30a-5p
- hsa-miR-23b-3p
- hsa-miR-29c-3p
- hsa-miR-143-3p
- hsa-miR-339-5p
- hsa-miR-205-5p
- hsa-miR-302d-3p
- hsa-miR-17-5p
- hsa-miR-130b-5p
- hsa-miR-433-3p
- hsa-miR-96-5p
- hsa-miR-148a-3p
- hsa-miR-491-5p
- hsa-miR-330-5p
- hsa-miR-149-5p
- hsa-miR-126-3p
- hsa-miR-15a-5p
- hsa-miR-34a-5p
- hsa-miR-125a-5p
- hsa-miR-181b-5p
- hsa-miR-23a-3p
- hsa-miR-128-3p
- hsa-miR-92a-3p
- hsa-let-7c-5p
- hsa-let-7g-5p
- hsa-miR-92b-3p
- hsa-miR-193b-3p
- hsa-miR-30b-5p
- hsa-miR-221-3p
- hsa-miR-376a-3p
- hsa-miR-93-5p
- hsa-miR-24-3p
- hsa-miR-155-5p
- hsa-miR-195-5p
- hsa-miR-33a-5p
- hsa-miR-32-5p
- hsa-miR-124-3p
- hsa-miR-324-3p
- hsa-miR-181d-5p
- hsa-miR-331-3p
- hsa-miR-425-5p
- hsa-miR-100-5p
- hsa-miR-34b-5p
- hsa-miR-302b-3p
- hsa-miR-28-5p
- hsa-miR-101-3p
- hsa-miR-196b-5p
- hsa-miR-423-3p
- hsa-miR-342-3p
- hsa-miR-107
- hsa-miR-15b-5p
- hsa-let-7f-5p
- hsa-miR-193b-5p
- hsa-miR-181a-5p
- hsa-miR-877-5p
- hsa-miR-34b-3p
- hsa-miR-1229-3p
- hsa-miR-139-5p
- hsa-mir-491
- hsa-miR-186-5p
